Transcription factor: PITX1 (paired like homeodomain 1)
Species: Homo sapiens
Database: ChEA3 tissue library, fibroblast
Content: genes co-expressed with the factor in samples of this tissue

Co-expressed genes (300):
PCSK6, LMO3, WFDC1, USF1, DPP6, GPR35, SCUBE1, SLC25A48, MTHFD2P1, RPS3AP46, CELF4, ZNF66, CFAP157, SFI1, PPIL6, ANKRD13D, RHD, CD3G, EMX2, CDKL1, RP11-451G4.2, C16orf54, CELF5, LPAR3, PCDH17,
SDC3, ZNF414, MS4A2, GDPGP1, SULT1A1, GPLD1, DAW1, LYPD4, HMGN1P14, AC091493.1, TRIM72, LRRC4C, NIFKP4, ZSWIM1, VAMP2, HBBP1, AMER3, PGBD4, MDGA2, EFR3B, EYA1, ELAVL3, POU2F3, MAPKBP1, CACNA1A,
UBTFL11, PCDHB1, TMEM176A, ZNF333, LRRC37A, GCM1, UBTFL9, SLC29A4, FBXL17, RP11-628J14.1, SAMD12, ZNF578, DOK2, ALG14, NSG1, BCDIN3D, CTD-2062F14.2, TIMM50, SUZ12P1, HTATSF1P1, SIX3, SLC26A4, RAB12, LLNLF-187D8.1, STK31,
KXD1, CACNA1E, OPRK1, MSX1, SHROOM1, SERAC1, SLITRK1, LTB4R, IL5RA, MPZL3, MON1B, GRM3, DLX6, HINT3, NKX2-3, DNASE1, CNKSR2, TRIM41, ZNF268, KCNJ3, RP11-350G24.2, CNR2, DENND2A, ARID3A, HOOK2,
OR7E47P, PCDHGB6, PPM1N, DLL4, AC002429.5, PTGIR, RP5-994D16.11, MMACHC, ZNF652, BPNT1, TOX4, RP11-503N18.5, HAUS5, PPARA, FGF18, LGI1, RSRC1, HNRNPA1P54, RHOXF2B, MARVELD3, SPATA4, GRIA4, MIA2, FGF12, GDE1,
ZNF320, KCNMB1, BTN3A2, RP11-334E6.2, MS4A10, SHOX, HNF1B, DCUN1D3, METTL16, GNPTAB, AC083899.1, ZNF688, RP11-113I24.1, CD226, PLAT, TMEM176B, HIF3A, TIPE1, ZC2HC1C, TBX2, CCNDBP1, RP11-93O17.2, SLITRK4, FMR1, ZNF285,
U2AF1L4, PDE11A, LIPH, RAD52, MCAM, BTBD7P1, FAM184B, GDF11, FOXB1, PIGX, FGF8, GPR85, NOL4, PEAK3, RP11-44M6.3, KCNJ15, PPIAL4G, NOVA1, SSH1, GPATCH2, ANKS4B, ZNF280B, KLHL30, ERBB3, SP110,
RP11-43P5.1, FCGR2A, IL1RAPL1, STRIP2, NOG, EMP2, ZBTB20, TNFRSF25, AFMID, PRCP, CAMK2B, ITGAX, CICP27, ATP8A2, LANCL3, ADNP, SPATA17, SRSF4, AC008686.1, RSKR, CCR4, ACSF3, RP1-34L19.1, KIF3B, MAFF,
GABBR2, ABC7-42418200C9.1, ITGA8, MYOG, FBXO48, XKR4, PCDH9, KRTAP17-1, KIAA1210, ZNF397, H2BC26, OR8B5P, FAM110D, GJD2, KLLN, MIR9-1HG, TCF21, GSAP, RIPOR3, RNF122, FADS3, KAT8, TNIP3, CACNA1D, CCDC170,
RREB1, FOXP2, RBFOX3, PER2, SLC3A1, HNRNPA1P40, HDHD3, MYH7B, RP11-154D6.2, CYCSP35, PRRT2, PLD5, ADRB1, RP11-38O23.4, NOX4, CADPS, PPARG, DCLRE1C, SYT12, P3H2, RIPOR2, FAM76A, OR7H2P, RPS6KA6, SLITRK5,
NOS1AP, NFATC3, RPSAP48, PTAFR, SIAE, LILRA5, AP1M1, AC004386.4, MVP, ZNF70, TTC39C, MOGAT3, ICA1L, RP4-569D19.5, RND1, ABCD4, RP11-473P24.2, PCNX2, PPIE, KHDRBS2, PAX6, USP27X, IL4R, CCNC, STAG2,
SRGAP2B, ONECUT2, CCNL1, DSTNP1, NPAS3, RRN3P3, TRPM4, NPY, DNAJB5P1, SENP2, ARHGEF26, ELAPOR1, ANO5, RND2, DAAM1, KB-1980E6.2, EFCC1, BAP1, FILIP1, COMMD4, KCNG2, ZNF891, AC000367.1, KIAA0930, TNFRSF13C
